GO term: PAR polarity complex
Species: Macaca mulatta
Database: Gene Ontology annotations
Description: A protein kinase complex that is required for the establishment of a cell polarity axis during the cell division cycle. Binds directly to activated CDC42 GTPase and is required for orchestrating a cellular gradient of CDC42. In S. cerevisiae components are: BEM1, CDC24 and CLA4; from worms to vertebrates it contains a PAR6 protein, PAR3 protein and an atypical PKC.
Identifier: GO:0120157
Synonyms: apical polarity complex
Parent terms: is a serine/threonine protein kinase complex
Aspect: cellular component
Evidence codes: IBA biological aspect of ancestor; IEA electronic annotation

Genes annotated directly (6):
- PARD6B (par-6 family cell polarity regulator beta): part of, IBA
- PRKCI (protein kinase C iota): part of, IEA
- PARD6A (par-6 family cell polarity regulator alpha): part of, IBA; IEA
- KIAA1614 (KIAA1614): part of, IBA
- PARD6G (par-6 family cell polarity regulator gamma): part of, IBA
- PARD3 (par-3 family cell polarity regulator): part of, IEA
